Organism: Caenorhabditis elegans
Source: WormEnrichr library KEGG 2019
Set type: genes taking part in a curated pathway

Genes (22):
- ugt-23 (UDP-glucuronosyltransferase)
- gad-3 (putative aldehyde oxidase gad-3)
- ugt-55 (Putative UDP-glucuronosyltransferase ugt-55)
- ugt-50 (Putative UDP-glucuronosyltransferase ugt-50;UDP-glucuronosyltransferase;glucuronosyltransferase)
- dhs-13 (DeHydrogenases, Short chain)
- adh-1 (Alcohol dehydrogenase 1)
- dhs-19 (DeHydrogenases, Short chain)
- adh-5 (Alcohol dehydrogenase class-3)
- ugt-61 (UDP-glucuronosyltransferase)
- ugt-58 (Putative UDP-glucuronosyltransferase ugt-58)
- D2063.1 (alcohol dehydrogenase)
- ugt-15 (UDP-glucuronosyltransferase)
- dhrs-4 (Dehydrogenase/reductase SDR family member 4)
- ugt-48 (Putative UDP-glucuronosyltransferase ugt-48)
- dhs-3 (Protein dhs-3)
- ugt-62 (UDP-glucuronosyltransferase)
- mboa-2 (O-acyltransferase;diacylglycerol O-acyltransferase)
- sodh-2 (Alcohol dehydrogenase 2)
- ugt-56 (Putative UDP-glucuronosyltransferase ugt-56)
- ugt-6 (UDP-glucuronosyltransferase)
- ugt-46 (Putative UDP-glucuronosyltransferase ugt-46;glucuronosyltransferase)
- ugt-18 (UDP-glucuronosyltransferase)

Set: Retinol metabolism
